# ubiquitin-dependent endocytosis

Organism: Mus musculus
Source: Gene Ontology annotations
Aspect: biological process
Evidence codes: IBA biological aspect of ancestor; IDA direct assay; IEA electronic annotation; IMP mutant phenotype; ISO sequence orthology; ISS sequence or structural similarity

Endocytosis of a protein that requires the substrate to be modified by ubiquitination. Several plasma membrane proteins, including cell surface permeases and some receptors, are targeted for internalization by endocytosis, and are thereafter delivered to the vacuole or lysosome, where they are degraded.

Genes annotated directly (8):
- Cbl (Cbl proto-oncogene): involved in, IMP PMID:15383614; ISO PMID:11823423
- Il10ra (interleukin 10 receptor, alpha): involved in, IEA; ISO
- Eps15 (EGFR pathway substrate 15): involved in, IMP PMID:15383614
- Neurl1b (neuralized E3 ubiquitin protein ligase 1B): involved in, IDA PMID:17003037; IBA
- Ndp (Norrie disease (pseudoglioma) (human)): acts upstream of or within, IMP PMID:28675177
- Lrsam1 (leucine rich repeat and sterile alpha motif containing 1): involved in, ISS; IEA; ISO
- Sh3kbp1 (SH3-domain kinase binding protein 1): involved in, ISO PMID:11894095
- Neurl3 (neuralized E3 ubiquitin protein ligase 3): involved in, IBA

Identifier: GO:0070086
Synonyms: ubiquitin-mediated endocytosis
Parent terms: is a endocytosis; is a protein transport; is a protein localization to organelle; is a establishment of protein localization to organelle
